Organism: Dictyostelium discoideum
Source: Gene Ontology annotations
Aspect: molecular function
Evidence codes: IEA electronic annotation

Genes annotated directly: enables, IEA (5):
acly, cshA, DDB_G0275311, DDB_G0287281, gltA

Further genes annotated to more specific terms (5):
- DDB_G0274871 (hypothetical protein)
- DDB_G0278341 (hypothetical protein)
- hgsA (hydroxymethylglutaryl-CoA synthase)
- masA (malate synthase)
- masB (malate synthase)

GO term: acyltransferase activity, acyl groups converted into alkyl on transfer
Catalysis of the transfer of an acyl group from one compound (donor) to another (acceptor), with the acyl group being converted into alkyl on transfer.
Identifier: GO:0046912
Synonyms: acyltransferase, acyl groups converted into alkyl on transfer; transferase activity, transferring acyl groups, acyl groups converted into alkyl on transfer
Parent terms: is a acyltransferase activity
Child terms with annotated genes: ATP citrate synthase activity (2); hydroxymethylglutaryl-CoA synthase activity (2); malate synthase activity (2); citrate synthase activity (4); 2-methylcitrate synthase activity (1)
